Organism: Macaca mulatta
Source: Gene Ontology annotations
Aspect: biological process
Evidence codes: IEA electronic annotation

Genes annotated directly (1):
- DDX49 (DEAD-box helicase 49): involved in, IEA

GO term: regulation of rRNA stability
Any process that modulates the propensity of rRNA molecules to degradation. Includes processes that both stabilize and destabilize rRNAs.
Identifier: GO:0044357
Synonyms: regulation of ribosomal RNA stability
Parent terms: is a regulation of RNA stability; is a regulation of rRNA catabolic process
